Organism: Mus musculus
Source: Mouse Genome Informatics, Mammalian Phenotype annotations of single-gene genotypes

Genes whose perturbation gives this phenotype (2):
- Clmp (CXADR-like membrane protein): Clmp<tm1.1Fgr>/Clmp<tm1.1Fgr> PMID:29361518
- Psph (phosphoserine phosphatase): Psph<tm1a(EUCOMM)Hmgu>/Psph<tm1a(EUCOMM)Hmgu>

Phenotype: abnormal duodenum topology
abnormal position of the first division of the small intestine that extends from the pyloris to the junction with the jejunum
Identifier: MP:0014022
Parent terms: is a abnormal small intestine placement; is a abnormal duodenum morphology
